Organism: Homo sapiens
Source: Harmonizome dataset NURSA Protein Complexes
Set type: protein complex
Association: protein-protein complex associations by identification of protein in complex recovered using IP-MS
Measurement: protein complex by immuno-precipitation followed by mass spectrometry

Genes (53):
ACTG1 ACTG2 ANP32A ASAP2 AZGP1 CCDC141 CCT4 CNOT1 CNOT11 CNOT12 CNOT9 CSTA DCD DLAT DLST DSG1 DSP EPS8L3 FLNA GALNT5 GCC1 HNRNPK HNRNPU HSPA1B HSPA5
HSPA8 HSPB1 HSPD1 LMNA MAD1L1 MLX MYH9 NUMA1 P4HB PCBP1 PCBP2 PCNX3 PLIN4 RIF1 RUVBL2 SET SFPQ TARDBP TJP1 TRIP13 TUBA1C TUBA3E TUBB TUBB4B TUBB6
UBQLN1 UBQLN4 VIM

Gene list: BL6116 (CENPT)
